Organism: Mus musculus
Source: Alliance of Genome Resources disease annotations
Evidence codes: IEA electronic annotation

Associated genes (1):
- Tgfbr2 (transforming growth factor, beta receptor II): implicated via orthology, IEA based on TGFBR2 (Hsa)

Disease: hereditary nonpolyposis colorectal cancer type 6
A Lynch syndrome that has material basis in heterozygous mutation in the TGFBR2 gene on chromosome 3p22.
Identifier: DOID:0070273
Synonyms: hereditary nonpolyposis colon cancer type 6; HNPCC6
Parent terms: is a Lynch syndrome
